Adult Anaplastic Ependymoma
Homo sapiens, DisGeNET, all sources

UMLS: C0280787
Class: Neoplastic Process

Score below 0.1, mostly text-mined (9):
- CD151 (CD151 molecule (Raph blood group))
- DKC1 (dyskerin pseudouridine synthase 1)
- GSTP1 (glutathione S-transferase pi 1)
- MEN1 (menin 1)
- MGMT (O-6-methylguanine-DNA methyltransferase)
- PTEN (phosphatase and tensin homolog)
- RET (ret proto-oncogene)
- TSPAN4 (tetraspanin 4)
- CFAP276 (cilia and flagella associated protein 276)
